Phenotype: abnormal migratory neural crest cell
Species: Xenopus laevis
Database: Xenbase phenotype annotations
Description: Abnormality of migratory neural crest cell.
Identifier: XPO:0101374
Synonyms: abnormality of migratory neural crest cell

Genes whose perturbation gives this phenotype (5):
- adam13.L (ADAM metallopeptidase domain 13 L homeolog): morpholino injection PMID:36786311
- dse.L (dermatan sulfate epimerase L homeolog): morpholino injection PMID:27101845
- dse.S (dermatan sulfate epimerase S homeolog): morpholino injection PMID:27101845
- fermt2.L (FERM domain containing kindlin 2 L homeolog): mRNA injection PMID:33999995
- adam13.S (ADAM metallopeptidase domain 13 S homeolog): morpholino injection PMID:36786311
